Organism: Mus musculus
Source: Gene Ontology annotations
Aspect: biological process
Further genes annotated only to more specific terms: 3439
Evidence codes: IBA biological aspect of ancestor; IDA direct assay; IEA electronic annotation; IGI genetic interaction; IMP mutant phenotype

Genes annotated directly (19):
- Abcc9 (ATP-binding cassette, sub-family C member 9): acts upstream of or within, IMP PMID:19675276
- Mchr1 (melanin-concentrating hormone receptor 1): involved in, IMP PMID:15988472
- Gkn2 (gastrokine 2): acts upstream of or within, IDA PMID:32226647; IMP PMID:32226647
- Dipk1c (divergent protein kinase domain 1C): acts upstream of or within, IMP PMID:35858575
- Kcnj8 (potassium inwardly-rectifying channel, subfamily J, member 8): acts upstream of or within, IGI with Kcnj11 PMID:16501027
- Atp1a3 (ATPase, Na+/K+ transporting, alpha 3 polypeptide): acts upstream of or within, IMP PMID:21418141; IMP PMID:33544780
- Rcan2 (regulator of calcineurin 2): acts upstream of or within, IGI with Rcan1 PMID:16648267; IMP PMID:16648267
- Ppp3cb (protein phosphatase 3, catalytic subunit, beta isoform): acts upstream of or within, IMP PMID:16648267
- Kcnj11 (potassium inwardly rectifying channel, subfamily J, member 11): acts upstream of or within, IGI with Kcnj8 PMID:16501027
- Garem2 (GRB2 associated regulator of MAPK1 subtype 2): acts upstream of or within, IMP PMID:31718706
- Lcn10 (lipocalin 10): acts upstream of or within, IMP (occurs in macrophage) PMID:35757735
- Selenow (selenoprotein W): acts upstream of or within, IMP PMID:29615406
- Rcan1 (regulator of calcineurin 1): acts upstream of or within, IGI with Rcan2 PMID:16648267; IMP PMID:16648267
- Comt (catechol-O-methyltransferase): acts upstream of or within, IMP PMID:22192380
- Hspa12a (heat shock protein family A (Hsp70) member 12A): acts upstream of or within, IMP PMID:37580315
- Fancb (Fanconi anemia, complementation group B): acts upstream of or within, IMP PMID:26658157
- Gdpgp1 (GDP-D-glucose phosphorylase 1): involved in, IMP PMID:31968056; IBA
- Alk (anaplastic lymphoma kinase): acts upstream of or within, IMP PMID:17487225
- Pianp (PILR alpha associated neural protein): acts upstream of or within, IMP PMID:31511635

Genes annotated directly: involved in, IEA (45):
- Alox5 (arachidonate 5-lipoxygenase)
- Apoa4 (apolipoprotein A-IV)
- Apod (apolipoprotein D)
- Arg1 (arginase, liver)
- Bcl3 (B cell leukemia/lymphoma 3)
- Crh (corticotropin releasing hormone)
- Csf1r (colony stimulating factor 1 receptor)
- Cul3 (cullin 3)
- Dnaja3 (DnaJ heat shock protein family (Hsp40) member A3)
- Eif2ak1 (eukaryotic translation initiation factor 2 alpha kinase 1)
- Epha2 (Eph receptor A2)
- Epo (erythropoietin)
- F3 (coagulation factor III, tissue factor)
- F7 (coagulation factor VII)
- Fga (fibrinogen alpha chain)
- Ggt5 (gamma-glutamyltransferase 5)
- Hdac6 (histone deacetylase 6)
- Hsph1 (heat shock 105kDa/110kDa protein 1)
- Hyou1 (hypoxia up-regulated 1)
- Ikbke (inhibitor of kappaB kinase epsilon)
- Il1a (interleukin 1 alpha)
- Kit (Kit proto-oncogene receptor tyrosine kinase)
- Map2k7 (mitogen-activated protein kinase kinase 7)
- Mlh1 (mutL homolog 1)
- Mutyh (mutY DNA glycosylase)
- Ntsr1 (neurotensin receptor 1)
- Nudt15 (nudix hydrolase 15)
- Pdgfra (platelet derived growth factor receptor, alpha polypeptide)
- Pink1 (PTEN induced putative kinase 1)
- Ppara (peroxisome proliferator activated receptor alpha)
- Ppard (peroxisome proliferator activator receptor delta)
- Pparg (peroxisome proliferator activated receptor gamma)
- Prkcd (protein kinase C, delta)
- Rasa3 (RAS p21 protein activator 3)
- Rest (RE1-silencing transcription factor)
- Stxbp4 (syntaxin binding protein 4)
- Tigar (Trp53 induced glycolysis regulatory phosphatase)
- Tmeff2 (transmembrane protein with EGF-like and two follistatin-like domains 2)
- Ubd (ubiquitin D)
- Ubxn6 (UBX domain protein 6)
- Ucn (urocortin)
- Ucn2 (urocortin 2)
- Ucn3 (urocortin 3)
- Wipi2 (WD repeat domain, phosphoinositide interacting 2)
- Yars1 (tyrosyl-tRNA synthetase 1)

GO term: response to stress
Any process that results in a change in state or activity of a cell or an organism (in terms of movement, secretion, enzyme production, gene expression, etc.) as a result of a disturbance in organismal or cellular homeostasis, usually, but not necessarily, exogenous (e.g. temperature, humidity, ionizing radiation).
Identifier: GO:0006950
Parent terms: is a response to stimulus
Child terms with annotated genes: response to hypoxia (322); response to ischemia (63); muscle hypertrophy in response to stress (23); defense response (1403); response to osmotic stress (105); response to oxidative stress (423); response to sterol depletion (13); response to heat (96); response to cold (53); response to water deprivation (7); response to wounding (453); response to herbicide (6); negative regulation of translational initiation in response to stress (3); positive regulation of translational initiation in response to stress (3); cellular response to stress (1664); multicellular organismal response to stress (129); response to anoxia (3); response to fluid shear stress (33); response to immobilization stress (29); response to topologically incorrect protein (124); response to starvation (251); response to nitrosative stress (8); response to hydrostatic pressure (7); response to hyperoxia (20); response to caloric restriction (14); stress response to metal ion (14); stress response to acid chemical (2)
